peroxisome biogenesis disorder 1A
Caenorhabditis elegans, Alliance of Genome Resources disease annotations

A Zellweger syndrome that has material basis in homozygous or compound heterozygous mutation in the PEX1 gene on chromosome 7q21.

Identifier: DOID:0080476
Synonyms: PBD1A; peroxisome biogenesis disorder 1A (Zellweger)
Parent terms: is a Zellweger syndrome
Evidence codes: IEA electronic annotation

Associated genes (1):
- prx-1 (Peroxisomal ATPase PEX1): implicated via orthology, IEA based on PEX1 (Hsa)
